clathrin-dependent endocytosis of virus by host cell
Homo sapiens, Gene Ontology annotations

Any clathrin-mediated endocytosis that is involved in the uptake of a virus into a host cell. Begins by invagination of a specific region of the host cell plasma membrane around the bound virus to form a clathrin-coated pit, which then pinches off to form a clathrin-coated endocytic vesicle containing the virus.

Identifier: GO:0075512
Synonyms: clathrin-mediated endocytosis of virus by host cell; viral penetration via clathrin-mediated endocytosis
Parent terms: is a receptor-mediated endocytosis of virus by host cell; is a clathrin-dependent endocytosis
Aspect: biological process
Evidence codes: IBA biological aspect of ancestor

Genes annotated directly (1):
- SIGLEC1 (sialic acid binding Ig like lectin 1): involved in, IBA
